HP_APLASIA_HYPOPLASIA_AFFECTING_THE_FUNDUS
Homo sapiens, MSigDB 2026.2.Hs, Human Phenotype Ontology

Aplasia/Hypoplasia affecting the fundus. A developmental defect characterized by lack of development or underdevelopment of the fundus/fovea. []

Exact source: HP:0008057

Members (166):
FKRP, PAX6, ARSL, GABBR1, PTF1A, COL25A1, KMT2D, TRIT1, POMK, CNGB3, SNAP29, RERE, BCL11A, MYO5A, HESX1, KIF21A, SETD2, EPG5, APC, HNRNPU, RECQL4, HMX1, CEP85L, EBP, TUBB2B,
DOT1L, TBC1D32, IFT74, NEFL, NR2F1, MAP2K2, RTTN, SOX3, GRIA4, SLC45A2, SON, NDE1, GDF3, CRPPA, POMT1, GDF6, PLXNA1, FOXC1, FANCB, ATOH7, PHOX2A, B3GALNT2, RSPO2, DNMT3A, ARNT2,
POMT2, OTX2, DDHD2, POU1F1, PPP1CB, EEFSEC, MBTPS2, WNT3, NFIX, TUBB3, STAG2, FZD4, POGZ, SRD5A3, SIX6, LAMB2, EIF4A2, PROP1, WT1, ERF, CCT3, NDP, POMGNT1, CHASERR, HPS6,
AASS, DPYD, FZD5, PIK3CD, CASK, RNF113A, GNPAT, LHX3, CDC42BPB, KIF14, HMBS, PROM1, EMILIN1, SPOP, RNF135, XPO1, LARGE1, SNF8, FDXR, MAU2, GLYCTK, CACNA1C, ANKRD11, RFX7, INPP4A,
PRPH2, ALDH1A3, PUF60, PROKR2, EXOC2, KNSTRN, ATAD3A, MAF, TUBA8, FGFR1, RNU4-2, SLC24A5, ZPR1, LYST, POLR3A, TBX4, SCN8A, MEF2C, RBSN, CHN1, COL18A1, ABCA4, MED12, REL, SALL4,
MPDZ, OTUD5, WDR11, LHX4, ZSWIM6, MAB21L1, YME1L1, GMPPB, ALDH1A2, ELOVL4, PPP2R1A, MSL2, CDON, MAFB, FKTN, RRAGC, PTBP1, FOXA2, FDFT1, PTPN23, ZFX, MED16, TUBA1A, WSB2, PRPS1,
TRIM44, GATAD2B, FANCI, CENPF, SOX2, GPR161, ARMC9, GLI2, HNRNPK, MACF1, KCNK4, ASNS, KDM6A, FAAP100, ROBO1, ZIC1
